SPI1 (Spi-1 proto-oncogene)
Homo sapiens, ChEA3 tissue library, brain

Content: genes co-expressed with the factor in samples of this tissue

Co-expressed genes (300):
NCF4, HLA-G, C3AR1, FTH1P5, FTH1P2, AP000593.5, GNAI2P1, CD3D, P2RY10, BATF, LGMNP1, RP11-396C23.3, PFN1P10, ACTR3P3, PIK3R5, RP11-451J24.1, RP11-804M7.2, RP11-1036E20.7, SNRPCP15, RP11-815J4.5, RP11-481K9.4, FTMT, PRR13P4, RP11-543B16.2, SNRPCP8,
SAR1AP1, RP3-432I18.1, EIF1P4, RP11-416L21.2, LIPJ, B3GNT2P1, ACTBL2, AP1B1P2, RP11-136G2.1, RP11-385M4.2, RP11-344H11.5, IGHM, CYCSP48, CFL1P4, UBBP1, HLA-K, RP11-549B18.3, PFN1P11, ACTG1P21, AC079305.5, SHC1P1, RP11-305L7.5, SDC4P, COX6CP10, POTEKP,
SNAP23P1, COX6CP16, RP11-514O12.4, COX5BP1, AC079112.1, CCNQP2, RP11-77P16.1, CCNQP1, IGLC2, GAPDHP29, RP11-76H14.5, HCK, CCR5, RP11-716A19.3, UBBP3, RP4-744I24.4, RP11-467L13.4, CCNQP3, IGLV1-44, KB-1205A7.1, IGKV2-30, RP11-249C24.12, PGAM1P2, SDHDP2, RP11-361A23.3,
RP11-241F15.9, RP11-147K6.2, UBE2WP1, CCL17, LA16C-3G11.7, SUMO1P1, IGLC3, SLC31A1P1, CAP1P2, PTP4A1P2, RP11-322A17.1, RP3-400B16.2, RP11-958J22.2, AC092573.2, AC104389.32, IGKV3-11, AC005795.1, GPX1P1, CXCR3, SIGLEC17P, RP11-467N20.7, RP11-452K20.1, LCP1, RP4-580O19.2, RP11-177C12.4,
ATP5PBP7, ARL6IP1P1, NECAP1P1, HINT1P2, POTEJ, GAPDHP44, SLC25A5P8, IGHV4-4, RP11-30K9.7, RP11-804H8.5, IGLV1-47, RP11-219G17.6, PSAT1P2, SAA2, RP4-654C18.1, CNN2P10, CLIC1P1, RP11-109P14.8, CD2, SLC25A5P5, IGLV2-11, CCL22, RP11-615I2.3, TECRP2, ATP5MC1P6,
ALDH7A1P3, DYNLL1P3, IGHA1, ALDOAP2, RP11-126D17.1, AC006445.6, LAPTM5, IGHJ6, PKMP2, RAP1BP1, CTD-2060F24.1, TUBB8P6, RP13-313G19.2, CYCSP27, FTLP16, TUBB4BP7, MT1P3, CTC-448F2.3, RP11-365O16.1, TUBB1P1, PARVG, TRBC1, FTH1P16, ATP5F1BP1, TRAV3,
RP3-426I6.2, IGLV3-1, MRPL2P1, DAZAP2P1, AC000077.2, AC113404.1, IGKV1-16, RP6-29D12.3, GAPDHP63, BTF3P7, CTD-2533K21.1, EBI3, RP11-471J7.1, RP11-166J22.1, RP11-641C17.1, HPRT1P3, RP11-440K22.1, ALDOAP1, MTHFD2P3, RP11-59O2.1, RP4-803A2.1, AC009474.1, RPS15AP9, RP11-555H23.1, TUBB8P9,
CYP4F9P, RP11-672L10.5, HPRT1P2, ITGAM, RPL7P5, PSMD8P1, CYBB, PPIAP22, IGLV2-14, UBE2Q2P9, RP3-406A7.1, AC099535.4, RP11-92C4.4, PKMP4, RP11-480I12.2, RP11-286H14.4, PKLR, AC114737.3, RP11-60C6.8, FCF1P4, RP5-837J1.1, IFNG, VTI1BP3, UBBP4, RP11-253I19.4,
DPP3P1, EIF4A1P10, HCLS1, AC111200.7, CTA-714B7.4, GMFBP1, PFN1P1, YWHABP1, THAP12P6, TMED10P1, HLA-N, BTF3P9, RP11-329A14.2, HMGB1P12, C1DP2, RP11-392C20.1, AC021021.1, ATP6V1E1P1, GAPDHP51, CTSA, HSPA8P14, SASH3, RP5-1158E12.2, IGLV2-8, VWA8P1,
RP11-6F2.3, NUCLEOLINP2, IGHV5-51, NUS1P4, BMI1P1, EIF4A1P6, RP11-344L21.1, AC083862.6, CHCHD3P1, AC114755.4, CTD-2501O3.2, CTB-1I21.2, NUTF2P3, RHBDF1P1, MRM3P2, PRKAR1AP1, GOT1L1, CCT4P1, CYP4F23P, RPL17P51, RPL35P5, PEBP1P2, RP11-82H13.2, TOMM20P2, CD5L,
RP11-164N20.2, IGKV1-8, CTD-2350C19.5, PSMA6P1, CSF1R, RP1-101G11.2, RP11-28P17.3, XTBD1P1, RNF126P1, H3-5, PRPF38AP1, RP11-96C23.12, APBB1IP, FTLP17, CYP4F10P, PAICSP2, RP4-631H13.6, RP11-379K17.2, HSPA1L, NUTF2P7, IGLV9-49, UGT1A6, RP11-472F19.1, TIPE2, AC010095.6,
RP11-252C24.2, KRT8P4, AC018442.1, C1QB, RP11-241J12.3, UNC93B1, CD74, RP1-241P17.4, RP11-343B5.1, GAPDHP65, AIF1, RCC2P4, RP11-267N12.2, TRBV27, ABI3, AC090804.1, C1QC, ZFP36, P2RY10BP, C1QA, VTA1P2, RP11-758G22.1, TYROBP, BCL2A1, RP11-1180F24.3
